Organism: Rattus norvegicus
Source: miEAA, miRTarBase mature

microRNAs (1):
rno-miR-29b-3p

microRNA set: Mmp2
